Set: hsa-miR-181b-5p
Species: Homo sapiens
Database: Harmonizome dataset MiRTarBase microRNA Targets
Link: http://mirtarbase.mbc.nctu.edu.tw/php/detail.php?mirtid=MIRT000238
Set type: microRNA
Association: target gene-microRNA associations from low-throughput or high-throughput microRNA targeting studies
Measurement: association by data aggregation

Genes (97):
ARHGAP35, ASB13, BCL2, BPTF, BRINP2, C17orf100, C20orf173, C2orf69, C5orf34, CAT, CBX7, CDX2, CIP2A, CNOT9, CYLD, DDHD1, DIDO1, DNAJB11, DTD2, E2F1, EIF3C, EIF4E2, EIF5A, EP300, FBL,
FGFR1, FUS, GANAB, GATA6, GRIA2, H1-4, H4C15, HUWE1, IFNGR1, IGF1R, ILF2, INO80B, KAT2B, KLHL7, KPNA2, KPNB1, KRI1, LMCD1, MAP3K10, MCL1, MED14, MEPCE, MRPS23, MT-ATP6, MTOR,
MYO1C, NDC1, NDE1, NEK3, NLK, NR2F1, NRBP1, NRDC, OSBPL8, PDHX, PEDS1, PLAG1, PTEN, PWP2, RAP1GAP2, RBMX, RNF187, RPL18A, RPRD1A, RPS12, RPS7, RPS8, RTF2, SCAP, SEC24C,
SIRT1, SRRM2, TAF5L, TCL1A, THOC3, TIMP3, TMED7, TRRAP, UBB, USP10, USP24, VSNL1, XIAP, XPO6, XRCC6, ZBTB20, ZBTB4, ZFHX3, ZNF503, ZNF526, ZNF747, ZXDC
